# rhabdoid meningioma

Organism: Homo sapiens
Source: Harmonizome dataset DISEASES Text-mining Gene-Disease Association Evidence Scores
Set type: disease
Association: gene-disease associations from automated text-mining of biomedical literature
Measurement: association by text-mining

Genes (19):
CERT1 SMARCB1 NF2 MIB1 ARPP21 CHL1 SYP S100P ENG GFAP VIM CRYAB MYOD1 ENO2 LGALS3 BCR CHGA IFNB1 TTR
